# tyrosyl-DNA phosphodiesterase activity

Organism: Canis lupus familiaris
Source: Gene Ontology annotations
Aspect: molecular function
Evidence codes: IEA electronic annotation

Catalysis of the hydrolysis of phosphotyrosyl groups formed as covalent intermediates (in DNA backbone breakage) between a DNA topoisomerase and DNA.

Genes annotated directly (1):
- TDP2 (tyrosyl-DNA phosphodiesterase 2): enables, IEA

Further genes annotated to more specific terms (1):
TDP1

Identifier: GO:0070259
Parent terms: is a phosphoric diester hydrolase activity; is a catalytic activity, acting on DNA
Child terms with annotated genes: 3'-tyrosyl-DNA phosphodiesterase activity (1); 5'-tyrosyl-DNA phosphodiesterase activity (1)
